# EIF1

Organism: Homo sapiens
Source: miEAA, NPInter mature

microRNAs (148):
hsa-miR-101-3p, hsa-miR-105-3p, hsa-miR-10a-3p, hsa-miR-10b-3p, hsa-miR-1180-3p, hsa-miR-1207-3p, hsa-miR-1224-3p, hsa-miR-1231, hsa-miR-1234-3p, hsa-miR-1236-3p, hsa-miR-1238-3p, hsa-miR-1249-3p, hsa-miR-1256, hsa-miR-1263, hsa-miR-1265, hsa-miR-1272, hsa-miR-1275, hsa-miR-1292-5p, hsa-miR-1306-3p, hsa-miR-1307-3p, hsa-miR-130a-3p, hsa-miR-134-5p, hsa-miR-135a-5p, hsa-miR-135b-3p, hsa-miR-136-3p,
hsa-miR-137-3p, hsa-miR-139-3p, hsa-miR-144-3p, hsa-miR-145-3p, hsa-miR-1469, hsa-miR-1537-3p, hsa-miR-183-3p, hsa-miR-185-3p, hsa-miR-186-3p, hsa-miR-188-3p, hsa-miR-1909-3p, hsa-miR-190a-5p, hsa-miR-190b-5p, hsa-miR-1911-3p, hsa-miR-192-3p, hsa-miR-193b-3p, hsa-miR-199a-3p, hsa-miR-204-3p, hsa-miR-204-5p, hsa-miR-21-3p, hsa-miR-211-3p, hsa-miR-211-5p, hsa-miR-2110, hsa-miR-2116-3p, hsa-miR-215-5p,
hsa-miR-216b-5p, hsa-miR-22-3p, hsa-miR-221-3p, hsa-miR-222-3p, hsa-miR-23a-3p, hsa-miR-23b-3p, hsa-miR-23c, hsa-miR-24-2-5p, hsa-miR-25-3p, hsa-miR-26a-1-3p, hsa-miR-26a-2-3p, hsa-miR-2909, hsa-miR-296-3p, hsa-miR-299-3p, hsa-miR-29b-2-5p, hsa-miR-31-3p, hsa-miR-3118, hsa-miR-3126-3p, hsa-miR-3131, hsa-miR-3134, hsa-miR-3136-5p, hsa-miR-3137, hsa-miR-3143, hsa-miR-3148, hsa-miR-3153,
hsa-miR-3154, hsa-miR-3158-3p, hsa-miR-3160-3p, hsa-miR-3169, hsa-miR-3179, hsa-miR-3180-3p, hsa-miR-3182, hsa-miR-3184-3p, hsa-miR-3184-5p, hsa-miR-3190-5p, hsa-miR-3192-5p, hsa-miR-3196, hsa-miR-3201, hsa-miR-3202, hsa-miR-325, hsa-miR-326, hsa-miR-330-3p, hsa-miR-365a-3p, hsa-miR-374b-3p, hsa-miR-375-3p, hsa-miR-376c-3p, hsa-miR-382-5p, hsa-miR-421, hsa-miR-423-3p, hsa-miR-423-5p,
hsa-miR-425-3p, hsa-miR-4269, hsa-miR-4271, hsa-miR-4275, hsa-miR-4276, hsa-miR-4279, hsa-miR-4283, hsa-miR-4287, hsa-miR-4305, hsa-miR-4306, hsa-miR-4321, hsa-miR-4330, hsa-miR-449a, hsa-miR-449b-3p, hsa-miR-450a-1-3p, hsa-miR-455-3p, hsa-miR-4644, hsa-miR-485-3p, hsa-miR-486-3p, hsa-miR-494-3p, hsa-miR-514a-3p, hsa-miR-514b-3p, hsa-miR-515-3p, hsa-miR-517-5p, hsa-miR-519e-3p,
hsa-miR-542-3p, hsa-miR-543, hsa-miR-545-3p, hsa-miR-548d-3p, hsa-miR-548x-3p, hsa-miR-561-3p, hsa-miR-582-3p, hsa-miR-583, hsa-miR-587, hsa-miR-590-3p, hsa-miR-611, hsa-miR-623, hsa-miR-624-3p, hsa-miR-625-3p, hsa-miR-629-3p, hsa-miR-654-3p, hsa-miR-6884-5p, hsa-miR-760, hsa-miR-770-5p, hsa-miR-877-3p, hsa-miR-920, hsa-miR-93-3p, hsa-miR-942-5p
